microRNA set: positive regulation of protein phosphorylation (GO:0001934)
Species: Mus musculus
Database: miEAA, GO Annotations indirect mature

microRNAs (328):
mmu-let-7b-5p, mmu-miR-101a-3p, mmu-miR-103-3p, mmu-miR-105, mmu-miR-106a-5p, mmu-miR-106b-5p, mmu-miR-10a-5p, mmu-miR-10b-5p, mmu-miR-1187, mmu-miR-1192, mmu-miR-1195, mmu-miR-1197-3p, mmu-miR-1198-5p, mmu-miR-1199-5p, mmu-miR-122-5p, mmu-miR-1224-5p, mmu-miR-124-3p, mmu-miR-124-5p, mmu-miR-1251-5p, mmu-miR-125b-5p, mmu-miR-1264-3p, mmu-miR-126a-3p, mmu-miR-126a-5p, mmu-miR-128-3p, mmu-miR-129-1-3p,
mmu-miR-129-2-3p, mmu-miR-129-5p, mmu-miR-130a-3p, mmu-miR-130b-3p, mmu-miR-132-3p, mmu-miR-133a-3p, mmu-miR-135a-5p, mmu-miR-136-5p, mmu-miR-138-5p, mmu-miR-139-5p, mmu-miR-141-3p, mmu-miR-142a-3p, mmu-miR-142a-5p, mmu-miR-143-3p, mmu-miR-145a-5p, mmu-miR-146a-5p, mmu-miR-146b-5p, mmu-miR-148a-3p, mmu-miR-148b-3p, mmu-miR-149-5p, mmu-miR-150-5p, mmu-miR-152-3p, mmu-miR-155-5p, mmu-miR-15a-5p, mmu-miR-16-5p,
mmu-miR-17-3p, mmu-miR-17-5p, mmu-miR-181a-5p, mmu-miR-181b-5p, mmu-miR-182-5p, mmu-miR-183-5p, mmu-miR-1843b-5p, mmu-miR-185-5p, mmu-miR-188-3p, mmu-miR-188-5p, mmu-miR-1894-3p, mmu-miR-1896, mmu-miR-1897-5p, mmu-miR-1903, mmu-miR-1933-3p, mmu-miR-1942, mmu-miR-1943-5p, mmu-miR-1953, mmu-miR-1954, mmu-miR-195a-5p, mmu-miR-1970, mmu-miR-1971, mmu-miR-1981-5p, mmu-miR-199a-3p, mmu-miR-199a-5p,
mmu-miR-19a-3p, mmu-miR-19b-3p, mmu-miR-1a-3p, mmu-miR-1b-5p, mmu-miR-200a-3p, mmu-miR-200b-3p, mmu-miR-200c-3p, mmu-miR-201-5p, mmu-miR-202-3p, mmu-miR-202-5p, mmu-miR-203-3p, mmu-miR-204-5p, mmu-miR-205-5p, mmu-miR-207, mmu-miR-208a-3p, mmu-miR-208a-5p, mmu-miR-208b-3p, mmu-miR-20a-5p, mmu-miR-20b-5p, mmu-miR-210-3p, mmu-miR-212-3p, mmu-miR-2139, mmu-miR-214-3p, mmu-miR-216a-5p, mmu-miR-216b-5p,
mmu-miR-217-5p, mmu-miR-21a-5p, mmu-miR-22-3p, mmu-miR-223-3p, mmu-miR-23a-3p, mmu-miR-23b-3p, mmu-miR-24-3p, mmu-miR-26a-1-3p, mmu-miR-26a-5p, mmu-miR-27a-3p, mmu-miR-290a-5p, mmu-miR-291a-3p, mmu-miR-291a-5p, mmu-miR-291b-5p, mmu-miR-292a-5p, mmu-miR-294-3p, mmu-miR-295-3p, mmu-miR-296-3p, mmu-miR-297a-5p, mmu-miR-297b-3p, mmu-miR-297b-5p, mmu-miR-297c-5p, mmu-miR-298-5p, mmu-miR-29a-3p, mmu-miR-29b-1-5p,
mmu-miR-29b-2-5p, mmu-miR-29b-3p, mmu-miR-29c-3p, mmu-miR-301a-3p, mmu-miR-301b-3p, mmu-miR-302a-3p, mmu-miR-302b-3p, mmu-miR-302d-3p, mmu-miR-3057-3p, mmu-miR-3059-5p, mmu-miR-3062-5p, mmu-miR-3064-5p, mmu-miR-3065-5p, mmu-miR-3069-3p, mmu-miR-3071-5p, mmu-miR-3074-1-3p, mmu-miR-3074-2-3p, mmu-miR-3081-3p, mmu-miR-3082-5p, mmu-miR-3084-3p, mmu-miR-3085-3p, mmu-miR-3086-3p, mmu-miR-3087-3p, mmu-miR-3088-3p, mmu-miR-3089-5p,
mmu-miR-3090-3p, mmu-miR-3093-3p, mmu-miR-3095-3p, mmu-miR-3095-5p, mmu-miR-3097-3p, mmu-miR-30a-5p, mmu-miR-30c-5p, mmu-miR-30e-5p, mmu-miR-31-5p, mmu-miR-3100-5p, mmu-miR-3102-3p, mmu-miR-3106-5p, mmu-miR-3108-5p, mmu-miR-3110-5p, mmu-miR-3113-5p, mmu-miR-320-3p, mmu-miR-324-3p, mmu-miR-329-3p, mmu-miR-331-5p, mmu-miR-335-3p, mmu-miR-337-3p, mmu-miR-338-5p, mmu-miR-340-5p, mmu-miR-342-3p, mmu-miR-342-5p,
mmu-miR-343, mmu-miR-344d-3p, mmu-miR-344e-3p, mmu-miR-344f-3p, mmu-miR-344f-5p, mmu-miR-345-5p, mmu-miR-346-5p, mmu-miR-3470b, mmu-miR-3473a, mmu-miR-3473c, mmu-miR-34a-5p, mmu-miR-34b-5p, mmu-miR-34c-5p, mmu-miR-351-5p, mmu-miR-3572-3p, mmu-miR-362-3p, mmu-miR-362-5p, mmu-miR-363-5p, mmu-miR-369-3p, mmu-miR-370-3p, mmu-miR-374b-5p, mmu-miR-375-3p, mmu-miR-377-3p, mmu-miR-378b, mmu-miR-380-3p,
mmu-miR-381-3p, mmu-miR-382-5p, mmu-miR-384-3p, mmu-miR-410-3p, mmu-miR-411-5p, mmu-miR-421-5p, mmu-miR-425-5p, mmu-miR-431-5p, mmu-miR-433-3p, mmu-miR-448-3p, mmu-miR-449a-5p, mmu-miR-449b, mmu-miR-449c-5p, mmu-miR-450b-3p, mmu-miR-451a, mmu-miR-455-3p, mmu-miR-466a-3p, mmu-miR-466a-5p, mmu-miR-466b-3p, mmu-miR-466c-3p, mmu-miR-466d-3p, mmu-miR-466d-5p, mmu-miR-466e-3p, mmu-miR-466e-5p, mmu-miR-466f-3p,
mmu-miR-466g, mmu-miR-466h-3p, mmu-miR-466h-5p, mmu-miR-466i-3p, mmu-miR-466i-5p, mmu-miR-466j, mmu-miR-466k, mmu-miR-466l-3p, mmu-miR-466l-5p, mmu-miR-466m-3p, mmu-miR-466m-5p, mmu-miR-466n-3p, mmu-miR-466n-5p, mmu-miR-466o-3p, mmu-miR-466p-3p, mmu-miR-466p-5p, mmu-miR-466q, mmu-miR-467f, mmu-miR-467g, mmu-miR-495-3p, mmu-miR-497a-5p, mmu-miR-499-5p, mmu-miR-501-5p, mmu-miR-503-5p, mmu-miR-5098,
mmu-miR-5101, mmu-miR-5107-5p, mmu-miR-511-3p, mmu-miR-5110, mmu-miR-5113, mmu-miR-5119, mmu-miR-5125, mmu-miR-5127, mmu-miR-5135, mmu-miR-539-3p, mmu-miR-539-5p, mmu-miR-540-3p, mmu-miR-541-5p, mmu-miR-544-3p, mmu-miR-544-5p, mmu-miR-546, mmu-miR-574-5p, mmu-miR-582-5p, mmu-miR-590-3p, mmu-miR-599, mmu-miR-615-5p, mmu-miR-6365, mmu-miR-654-3p, mmu-miR-665-3p, mmu-miR-666-3p,
mmu-miR-668-3p, mmu-miR-669a-3-3p, mmu-miR-669a-3p, mmu-miR-669b-5p, mmu-miR-669c-3p, mmu-miR-669e-5p, mmu-miR-669f-3p, mmu-miR-669h-3p, mmu-miR-669i, mmu-miR-669j, mmu-miR-669k-3p, mmu-miR-669m-3p, mmu-miR-669m-5p, mmu-miR-669o-3p, mmu-miR-672-3p, mmu-miR-677-5p, mmu-miR-680, mmu-miR-687, mmu-miR-692, mmu-miR-693-3p, mmu-miR-694, mmu-miR-7018-3p, mmu-miR-7023-3p, mmu-miR-706, mmu-miR-7068-3p,
mmu-miR-7073-3p, mmu-miR-709, mmu-miR-710, mmu-miR-712-5p, mmu-miR-714, mmu-miR-717, mmu-miR-741-3p, mmu-miR-742-3p, mmu-miR-743a-3p, mmu-miR-743b-3p, mmu-miR-758-3p, mmu-miR-759, mmu-miR-764-3p, mmu-miR-7a-5p, mmu-miR-7b-5p, mmu-miR-804, mmu-miR-873a-5p, mmu-miR-876-5p, mmu-miR-878-5p, mmu-miR-882, mmu-miR-883a-3p, mmu-miR-883b-3p, mmu-miR-9-5p, mmu-miR-92a-3p, mmu-miR-93-5p,
mmu-miR-96-3p, mmu-miR-98-5p, mmu-miR-99b-5p
